Organism: Homo sapiens
Source: Human Phenotype Ontology gene annotations

Genes with this phenotype in their diseases (1):
- PRNP (prion protein (Kanno blood group)): Fatal familial insomnia (ORPHA:466, frequent)

Phenotype: Thalamic hypometabolism in FDG PET
Reduced uptake of [18F]-fluorodeoxyglucose (FDG) in the thalamus as measured by positron emission tomography (PET) brain scan.
Identifier: HP:0012660
Parent terms: is a Abnormal brain FDG positron emission tomography
